Phenotype: basement membrane disassembly
Species: Danio rerio
Database: ZFIN single-gene phenotypes, by affected structure or process
Description: The controlled breakdown of the basement membrane in the context of a normal process such as imaginal disc eversion.
Identifier: GO:0034769
Parent terms: is a extracellular matrix disassembly; is a basement membrane organization
Aspect: biological process

Genes whose perturbation gives this phenotype (1):
- adamts16 (ADAM metallopeptidase with thrombospondin type 1 motif, 16): (disrupted) AB + MO2-adamts16 ZDB-PUB-180407-9; (disrupted) AB + MO1-adamts16 ZDB-PUB-180407-9
